# miRTarBase 2017

Organism: Homo sapiens
Source: Enrichr library Enrichr Libraries Most Popular Genes
Set type: genes that appear most often in gene set libraries or data types
Resource: http://amp.pharm.mssm.edu/Enrichr

Genes (102):
- TNRC6A (trinucleotide repeat containing adaptor 6A)
- HMGB1 (high mobility group box 1)
- PURB (purine rich element binding protein B)
- CACNG8 (calcium voltage-gated channel auxiliary subunit gamma 8)
- STK4 (serine/threonine kinase 4)
- PEX26 (peroxisomal biogenesis factor 26)
- FAM241A (family with sequence similarity 241 member A)
- FEM1A (fem-1 homolog A)
- MKNK2 (MAPK interacting serine/threonine kinase 2)
- ALDOA (aldolase, fructose-bisphosphate A)
- GDE1 (glycerophosphodiester phosphodiesterase 1)
- LINC00598 (long independently transcribed non-coding RNA 598)
- YIPF4 (Yip1 domain family member 4)
- MED28 (mediator complex subunit 28)
- KLHL15 (kelch like family member 15)
- CDK6 (cyclin dependent kinase 6)
- CBX6 (chromobox 6)
- GIGYF1 (GRB10 interacting GYF protein 1)
- CCND1 (cyclin D1)
- WEE1 (WEE1 G2 checkpoint kinase)
- CRCP (CGRP receptor component)
- COX6B1 (cytochrome c oxidase subunit 6B1)
- TMEM245 (transmembrane protein 245)
- NACC1 (nucleus accumbens associated 1)
- RAB5B (RAB5B, member RAS oncogene family)
- SLC7A5 (solute carrier family 7 member 5)
- HDGF (heparin binding growth factor)
- CCND2 (cyclin D2)
- NUFIP2 (nuclear FMR1 interacting protein 2)
- CNBP (CCHC-type zinc finger nucleic acid binding protein)
- SOD2 (superoxide dismutase 2)
- CREBRF (CREB3 regulatory factor)
- MLLT1 (MLLT1 super elongation complex subunit)
- SKI (SKI proto-oncogene)
- ZMAT3 (zinc finger matrin-type 3)
- TXNIP (thioredoxin interacting protein)
- MAPKAPK5 (MAPK activated protein kinase 5)
- DNAL1 (dynein axonemal light chain 1)
- LMNB2 (lamin B2)
- DNAJC10 (DnaJ heat shock protein family (Hsp40) member C10)
- NUDT3 (nudix hydrolase 3)
- BTG2 (BTG anti-proliferation factor 2)
- RPRD2 (regulation of nuclear pre-mRNA domain containing 2)
- CASTOR2 (cytosolic arginine sensor for mTORC1 subunit 2)
- SF3B3 (splicing factor 3b subunit 3)
- UBXN2A (UBX domain protein 2A)
- DCAF7 (DDB1 and CUL4 associated factor 7)
- IGF1R (insulin like growth factor 1 receptor)
- AGO3 (argonaute RISC catalytic component 3)
- YWHAZ (tyrosine 3-monooxygenase/tryptophan 5-monooxygenase activation protein zeta)
- ZNF264 (zinc finger protein 264)
- NFIC (nuclear factor I C)
- SYNJ2BP (synaptojanin 2 binding protein)
- HMGN2 (high mobility group nucleosomal binding domain 2)
- PPP1R15B (protein phosphatase 1 regulatory subunit 15B)
- RESF1 (retroelement silencing factor 1)
- HOOK3 (hook microtubule tethering protein 3)
- CRISPLD2 (cysteine rich secretory protein LCCL domain containing 2)
- FOXK1 (forkhead box K1)
- ORAI2 (ORAI calcium release-activated calcium modulator 2)
- TPM3 (tropomyosin 3)
- NACC2 (NACC family member 2)
- PTEN (phosphatase and tensin homolog)
- CDKN1A (cyclin dependent kinase inhibitor 1A)
- SCD (stearoyl-CoA desaturase)
- ZNF460 (zinc finger protein 460)
- YOD1 (YOD1 deubiquitinase)
- PLAGL2 (PLAG1 like zinc finger 2)
- ARPP19 (cAMP regulated phosphoprotein 19)
- SOX4 (SRY-box transcription factor 4)
- CYP20A1 (cytochrome P450 family 20 subfamily A member 1)
- TNRC6B (trinucleotide repeat containing adaptor 6B)
- YY1 (YY1 transcription factor)
- LCOR (ligand dependent nuclear receptor corepressor)
- SLC1A5 (solute carrier family 1 member 5)
- MDM2 (MDM2 proto-oncogene)
- CRK (CRK proto-oncogene, adaptor protein)
- UBN2 (ubinuclein 2)
- CELF1 (CUGBP Elav-like family member 1)
- GATA6 (GATA binding protein 6)
- ABI2 (abl interactor 2)
- GABPAP1 (GABPA pseudogene 1)
- LDLR (low density lipoprotein receptor)
- RPL7L1 (ribosomal protein L7 like 1)
- PRRG4 (proline rich and Gla domain 4)
- PKM (pyruvate kinase M1/2)
- NFE2L1 (NFE2 like bZIP transcription factor 1)
- KMT2D (lysine methyltransferase 2D)
- TAOK1 (TAO kinase 1)
- TUBB2A (tubulin beta 2A class IIa)
- MIDN (midnolin)
- MAPK1 (mitogen-activated protein kinase 1)
- ASB16 (ankyrin repeat and SOCS box containing 16)
- VAV3 (vav guanine nucleotide exchange factor 3)
- G3BP1 (G3BP stress granule assembly factor 1)
- RNF11 (ring finger protein 11)
- AGO2 (argonaute RISC catalytic component 2)
- LRRC58 (leucine rich repeat containing 58)
- SHOC2 (SHOC2 leucine rich repeat scaffold protein)
- XIAP (X-linked inhibitor of apoptosis)
- KHSRP (KH-type splicing regulatory protein)
- SFT2D2 (SFT2 domain containing 2)
